KIAA0586 (Homo sapiens): relations recorded in curated interaction databases

KIAA0586 interacts with ANAPC2 (BioGRID) [PMID 34079125]; ATG16L1 (BioGRID) [PMID 37689310]; BIRC3 (BioGRID) [PMID 30948266]; C6orf141 (IntAct/BioGRID) [PMID 28514442, 33961781]; CCP110 (IntAct) [PMID 24421332]; CDC16 (IntAct/BioGRID) [PMID 28514442, 33961781]; CENPJ (BioGRID) [PMID 24613305]; CEP120 (IntAct/BioGRID) [PMID 26638075]; CEP290 (IntAct) [PMID 24421332]; CEP63 (IntAct) [PMID 35709258]; CEP76 (IntAct) [PMID 24421332]; CEP97 (IntAct) [PMID 24421332]; DYNLT1 (BioGRID) [PMID 26638075]; EGLN3 (BioGRID) [PMID 26972000]; GSK3A (BioGRID) [PMID 36779422]; GSK3B (BioGRID) [PMID 36779422]; HECW2 (BioGRID) [PMID 24163370]; IL17RA (IntAct/BioGRID) [PMID 28514442]; KIAA0753 (BioGRID) [PMID 24613305]; KIF24 (IntAct) [PMID 24421332]; NCAPH2 (IntAct/BioGRID) [PMID 28514442, 33961781]; NEK10 (BioGRID) [PMID 33961781]; PCM1 (IntAct/BioGRID) [PMID 24421332, 34079125]; PIPSL (BioGRID) [PMID 33961781]; PRKAR1B (BioGRID) [PMID 33961781].
KIAA0586 interacts with RAB8A (IntAct) [PMID 24421332]; RET (BioGRID) [PMID 34079125]; SNAPC4 (BioGRID) [PMID 33961781]; TCTE1 (IntAct) [PMID 26638075]; TRIM52 (BioGRID) [PMID 33961781]; TSC22D2 (BioGRID) [PMID 27337956]; UBC (BioGRID) [PMID 23314748]; VIRMA (BioGRID) [PMID 29507755]; ZYX (BioGRID) [PMID 34079125].